Myocardial Ischemia
Mus musculus, Rat Genome Database disease ontology annotations

A disorder of cardiac function caused by insufficient blood flow to the muscle tissue of the heart. The decreased blood flow may be due to narrowing of the coronary arteries (CORONARY ARTERY DISEASE), to obstruction by a thrombus (CORONARY THROMBOSIS), or less commonly, to diffuse narrowing of arterioles and other small vessels within the heart. Severe interruption of the blood supply to the myocardial tissue may result in necrosis of cardiac muscle (MYOCARDIAL INFARCTION).

Identifier: DOID:9007102
Synonyms: Ischemic Heart Disease; Myocardial Ischemias
Parent terms: is a heart disease; is a vascular disease; is a ischemia
Child terms with annotated genes: myocardial infarction (458); Angina Pectoris (44); Coronary Disease (638); Acute Coronary Syndrome (55); Myocardial Reperfusion Injury (300)
Further genes annotated only to more specific terms: 725
Evidence codes: EXP inferred from experiment; IDA direct assay; IEP expression pattern; ISO sequence orthology

Genes annotated directly (239):
- Acot2: ISO from CTD PMID:16214533
- Actb: ISO from CTD PMID:16214533
- Acvr1b: ISO PMID:14993131
- Adipoq: ISO from CTD PMID:16155579
- Adm (adrenomedullin): ISO PMID:15350700
- Adm2: ISO from CTD PMID:16987513
- Adrb1: ISO from CTD PMID:9554809
- Adrb2: ISO from CTD PMID:9554809
- Ager (advanced glycosylation end product-specific receptor): ISO PMID:15896660
- Agt: ISO from CTD PMID:16775501
- Ak1: ISO from CTD PMID:16214533
- Akr1b1: ISO PMID:16567803
- Aldh2: ISO PMID:18787169
- Aldh6a1: ISO from CTD PMID:16214533
- Ampd1: susceptibility, ISO PMID:16875916
- Anxa5: ISO PMID:8056721
- Aplp2: ISO from CTD PMID:16214533
- Apob: ISO PMID:9603795
- Apoe: susceptibility, ISO PMID:17006673
- Areg: ISO from CTD PMID:16214533
- Atp1a1: ISO from CTD PMID:16214533
- Axin2: ISO from CTD PMID:29394407
- Bax: treatment, ISO PMID:22014268
- Bcl2: treatment, ISO PMID:22014268
- Bhlhe40: ISO from CTD PMID:16214533
- Bmal1: ISO from CTD PMID:16214533
- C1qb: ISO from CTD PMID:16214533
- Cacna2d2 (calcium channel, voltage-dependent, alpha 2/delta subunit 2): ISO PMID:28469787
- Calr: ISO from CTD PMID:16214533
- Camk2d: ISO from CTD PMID:16214533
- Canx: ISO from CTD PMID:16214533
- Ccl2: ISO PMID:10068207; ISO from CTD PMID:16214533
- Ccl3: ISO from CTD PMID:16214533
- Ccl4: ISO from CTD PMID:16214533
- Ccna2: IDA PMID:17382628
- Ccnd1: ISO from CTD PMID:16214533
- Ccnd2: ISO from CTD PMID:16214533
- Cd36: ISO from CTD PMID:16214533
- Cd38: ISO PMID:12111041; ISO from CTD PMID:16214533
- Cd40: treatment, ISO PMID:19565716
- Cd40lg (CD40 ligand): ISO PMID:19204010 | treatment, ISO PMID:19565716
- Cdh2: ISO from CTD PMID:16214533
- Cebpd: ISO from CTD PMID:16214533
- Ces3b: ISO from CTD PMID:16214533
- Cirbp (cold inducible RNA binding protein): ISO from CTD PMID:16214533
- Clec10a: ISO from CTD PMID:16214533
- Cox5b: ISO from CTD PMID:16214533
- Cpt1b: ISO from CTD PMID:16214533
- Crk: ISO from CTD PMID:16214533
- Crp (C-reactive protein, pentraxin-related): ISO from CTD PMID:11840375; ISO PMID:21122204
- Cryab: ISO PMID:11945023
- Ctnnb1: ISO from CTD PMID:29394407
- Ctsc: ISO from CTD PMID:16214533
- Cttnbp2: ISO from CTD PMID:16214533
- Cx3cl1: ISO from CTD PMID:16214533
- Cxcl10: ISO from CTD PMID:16214533
- Cxcl2: ISO from CTD PMID:16214533
- Dcn: ISO from CTD PMID:16214533
- Dlat: ISO from CTD PMID:16214533
- Dll4: treatment, ISO PMID:32089723
- Dnm1l: ISO from CTD PMID:16214533
- Dusp1: ISO from CTD PMID:16214533
- Dusp6: ISO from CTD PMID:16214533
- Edn1: ISO from CTD PMID:10462014
- Ednra: ISO PMID:14729387
- Ednrb: ISO PMID:14729387
- Egr2: ISO from CTD PMID:16214533
- Eif2a: ISO from CTD PMID:19041636
- Eif2ak3 (eukaryotic translation initiation factor 2 alpha kinase 3): ISO from CTD PMID:19041636
- Eif4e: ISO PMID:16439989
- Eif4ebp1: ISO PMID:16439989
- Eif4g1: ISO PMID:16439989
- Eln: ISO from CTD PMID:16214533
- Ensa: ISO from CTD PMID:16214533
- Ephx1: ISO from CTD PMID:29298899
- Ephx2: ISO from CTD PMID:29298899
- Erbb2 (erb-b2 receptor tyrosine kinase 2): ISO PMID:15685397
- F2rl1 (F2R like trypsin receptor 1): ISO from CTD PMID:16214533
- F3: ISO from CTD PMID:16286589
- F5: ISO PMID:19524925
- Fabp5 (fatty acid binding protein 5, epidermal): ISO from CTD PMID:16214533
- Fev (FEV transcription factor, ETS family member): ISO from CTD PMID:16214533
- Fez2: ISO from CTD PMID:16214533
- Fgf1: ISO from CTD PMID:16214533
- Fgf2: ISO from CTD PMID:12173832
- Fxyd1: ISO PMID:14597563
- Gas5: ISO from CTD PMID:16214533
- Gatm: ISO from CTD PMID:16214533
- Gbp2: ISO from CTD PMID:16214533
- Gch1: ISO from CTD PMID:16214533
- Gclc: ISO from CTD PMID:16214533
- Gdf1: ISO PMID:25726944
- Gdf15: ISO from CTD PMID:16214533
- Ghr: ISO from CTD PMID:16214533
- Ghrl: disease progression, ISO PMID:16626506 | treatment, ISO PMID:16626506
- Ghsr: ISO PMID:16626506
- Gk: ISO from CTD PMID:16214533
- Gna12 (guanine nucleotide binding protein, alpha 12): ISO from CTD PMID:16214533
- Gpt: ISO PMID:30841448
- Gstm2: ISO from CTD PMID:16214533
- Gstp1: ISO from CTD PMID:16214533
- Gyg1 (glycogenin 1): ISO from CTD PMID:16214533
- H2-T23: EXP from CTD PMID:16214533
- Hadha: ISO from CTD PMID:16214533
- Hfe: susceptibility, ISO PMID:11545759
- Hgf: ISO from CTD PMID:12447174
- Hif1a: ISO PMID:17335664
- Hivep2: ISO from CTD PMID:16214533
- Hk1: ISO from CTD PMID:16214533
- Hk2: ISO from CTD PMID:16214533
- Hmgb1: ISO from CTD PMID:16214533
- Hmgcs2: ISO from CTD PMID:16214533
- Hmox1: ISO PMID:15734859; ISO from CTD PMID:16214533 | susceptibility, ISO PMID:15064108
- Hspa1a (heat shock protein family A (Hsp70) member 1A): ISO from CTD PMID:16214533
- Hspa2 (heat shock protein family A (Hsp70) member 2): ISO from CTD PMID:16214533
- Hspa9: ISO from CTD PMID:16214533
- Hspd1: ISO PMID:12872233
- Icam1: ISO from CTD PMID:16214533
- Id1: ISO from CTD PMID:16214533
- Id3: ISO from CTD PMID:16214533
- Ifngr1: ISO from CTD PMID:16214533
- Igf1: ISO from CTD PMID:16214533; ISO PMID:16698918 | severity, ISO PMID:16793032
- Igfbp3: ISO from CTD PMID:16214533
- Il1a: ISO from CTD PMID:16214533
- Il1b: ISO from CTD PMID:16214533
- Il6: ISO from CTD PMID:16286589
- Il6st: ISO from CTD PMID:16214533
- Irf1 (interferon regulatory factor 1): ISO from CTD PMID:16214533
- Itgav: ISO PMID:11997283
- Jak2: ISO from CTD PMID:15746188
- Junb: ISO from CTD PMID:16214533
- Kcnj11: ISO PMID:26591689
- Kcnj8: ISO from CTD PMID:16214533; ISO PMID:26591689; ISO PMID:9399952
- Kcnk2: ISO PMID:24705172
- Kdr (kinase insert domain protein receptor): ISO from CTD PMID:16214533
- Kitl: ISO from CTD PMID:16214533
- Klf4: ISO from CTD PMID:16214533
- Lepr: susceptibility, ISO PMID:19337797
- Ltbp2: ISO PMID:17343875
- Map1lc3b: ISO PMID:12371906
- Map2k3 (mitogen-activated protein kinase kinase 3): ISO PMID:20550965
- Map3k8: ISO from CTD PMID:16214533
- Mapk14 (mitogen-activated protein kinase 14): ISO from CTD PMID:16214533
- Mapre1 (microtubule-associated protein, RP/EB family, member 1): ISO from CTD PMID:16214533
- Mb: ISO PMID:3315739 | susceptibility, ISO PMID:15762290
- Meox2: ISO from CTD PMID:16214533
- Mfn1: treatment, ISO PMID:27491814
- Mfn2: treatment, ISO PMID:27491814
- Mir145a: IEP PMID:23028672
- Mir499: ISO PMID:21186368
- Mpo (myeloperoxidase): ISO PMID:21226709
- Msn: ISO from CTD PMID:16214533
- Msr1: disease progression, ISO PMID:17945237
- Mx1 (MX dynamin-like GTPase 1): ISO from CTD PMID:16214533
- Nedd4: ISO from CTD PMID:16214533
- Nfkbia: ISO from CTD PMID:16214533
- Nos3: ISO from CTD PMID:12354446 | susceptibility, ISO PMID:15007011
- Notch1 (notch 1): treatment, ISO PMID:32089723
- Nppa: ISO from CTD PMID:1830552
- Nptn: ISO from CTD PMID:16214533
- Nr1h3: susceptibility, ISO PMID:21903943
- Nr4a1: ISO from CTD PMID:16214533
- Nucleolin: ISO from CTD PMID:16214533
- Opa1: treatment, ISO PMID:27491814
- P4hb: ISO from CTD PMID:16214533
- Pde4b: ISO from CTD PMID:16214533
- Pdha1: ISO from CTD PMID:16214533
- Pdk4: ISO from CTD PMID:16214533
- Pdlim5: ISO from CTD PMID:16214533
- Pebp1: ISO from CTD PMID:16214533
- Penk: treatment, ISO PMID:21247719
- Pfkfb3: ISO from CTD PMID:16214533
- Pfkm (phosphofructokinase, muscle): ISO from CTD PMID:16214533
- Pgf: ISO PMID:18192038
- Pgm1: ISO from CTD PMID:16214533
- Pla2g2a: ISO from CTD PMID:16214533
- Plcd1: ISO PMID:15276620
- Pomc: ISO from CTD PMID:10908253
- Ppat: ISO from CTD PMID:16214533
- Ppm1b: ISO from CTD PMID:16214533
- Ppp2ca: ISO from CTD PMID:16214533
- Ppp3r1: ISO from CTD PMID:16214533; ISO PMID:16214533
- Prdx6: ISO from CTD PMID:16214533
- Prkcd: ISO PMID:16924416
- Prkce: ISO from CTD PMID:16214533
- Psmb5 (proteasome (prosome, macropain) subunit, beta type 5): ISO from CTD PMID:16214533
- Ptpra: ISO from CTD PMID:16214533
- Pygb: ISO from CTD PMID:16214533
- Pygm (muscle glycogen phosphorylase): ISO PMID:10498852
- Rab12: ISO from CTD PMID:16214533
- Rab1b (RAB1B, member RAS oncogene family): ISO from CTD PMID:16214533
- Rab5a: ISO from CTD PMID:16214533
- Rab7: ISO from CTD PMID:16214533
- Ralbp1: ISO from CTD PMID:16214533
- Ramp2: ISO PMID:16987513
- Rgcc: ISO from CTD PMID:16214533
- Rhoc: ISO from CTD PMID:16214533
- Rln3: ISO from CTD PMID:16112403
- Rpl17: ISO from CTD PMID:16214533
- Rsad2: ISO from CTD PMID:16214533
- Rtn1 (reticulon 1): ISO from CTD PMID:16214533
- Rxrg: ISO from CTD PMID:16214533
- Ryr2 (ryanodine receptor 2, cardiac): ISO from CTD PMID:16214533
- S100a1: ISO PMID:10924368
- Sele: ISO from CTD PMID:16214533
- Selp: ISO from CTD PMID:16214533
- Serpinf1: ISO PMID:11045282
- Sfrp4: ISO PMID:20528676
- Slc6a6: ISO from CTD PMID:16214533
- Slc8a1: ISO from CTD PMID:16214533
- Slc9a1: ISO PMID:17356886
- Snap23: ISO from CTD PMID:16214533
- Socs3: ISO from CTD PMID:16214533
- Sod2: IDA PMID:15681709; ISO from CTD PMID:16214533
- Sod3: ISO PMID:14662715; ISO from ClinVar PMID:25741868
- Sox2: ISO PMID:34321385
- Sparc: ISO from CTD PMID:16214533
- Stat5a: ISO from CTD PMID:15746188
- Tap1: ISO from CTD PMID:16214533
- Tcf7l2: ISO from CTD PMID:29394407
- Tfrc (transferrin receptor): ISO from CTD PMID:16214533
- Tgoln1: EXP from CTD PMID:16214533
- Tle4: ISO from CTD PMID:16214533
- Tle5: ISO from CTD PMID:16214533
- Tmed2: ISO from CTD PMID:16214533
- Tmpo: ISO from CTD PMID:16214533
- Tnf: ISO from CTD PMID:16214533
- Tnnt2: ISO from CTD PMID:10789933
- Ttn: ISO PMID:12221049
- Tuba1a: ISO from CTD PMID:16214533
- Txnip: ISO PMID:16172122
- Txnrd1: ISO from CTD PMID:16214533
- Ugcg: ISO from CTD PMID:16214533
- Uqcrfs1 (ubiquinol-cytochrome c reductase, Rieske iron-sulfur polypeptide 1): ISO from CTD PMID:16214533
- Vcam1: ISO from CTD PMID:16214533
- Vegfa (vascular endothelial growth factor A): ISO from CTD PMID:11289497
- Vegfb: ISO from CTD PMID:11289497
- Zeb1: ISO from CTD PMID:16214533
- Zfp36: ISO from CTD PMID:16214533

Shown not to apply (1):
- Kcnmb1 (potassium large conductance calcium-activated channel, subfamily M, beta member 1): no association, ISO PMID:16155733
